CORUM
Organism: Homo sapiens
Source: Enrichr
Each entry lists subunits of a protein complex or assembly.

## STAT6-p100-RHA complex (human)
Genes: SND1, DHX9, STAT6

## SUA1-UBA2 complex (human)
Genes: UBA2, SAE1

## SUMO1-SUA1-UBA2 complex (human)
Genes: SUMO1, UBA2, SAE1

## SVIP-p97/VCP-DERL1 complex (human)
Genes: VCP, DERL1, SVIP

## SWI/SNF chromatin-remodeling complex (human)
Genes: MECP2, HDAC1, SIN3A, SMARCE1, SMARCA2

## Sam68-p120GAP complex (human)
Genes: KHDRBS1, RASA1

## Sam68-p85 P13K-IRS-1-IR signaling complex (human)
Genes: KHDRBS1, INSR, IRS1, PIK3R1

## Scrib-beta-PIX-GIT1 complex (human)
Genes: SCRIB, ARHGEF7, GIT1

## Securin-separase complex (human)
Genes: ESPL1, PTTG1

## Septin complex (human)
Genes: SEPTIN9, SEPTIN11, SEPTIN7, SEPTIN8, SEPTIN2

## Serine-palmitoyltransferase (SPT) complex (human)
Genes: SPTLC1, SPTLC2, SPTLC3

## Set1A complex (human)
Genes: RBBP5, SETD1A, WDR82, ASH2L, CCNY, WDR5

## Set1B complex (human)
Genes: RBBP5, WDR82, ASH2L, CCNY, WDR5, SETD1B

## Snurportin-CRM1-RanGTP complex (human)
Genes: XPO1, SNUPN, RAN

## Splicing-associated factors complex (human)
Genes: RBM8A, DEK, RNPS1, ALYREF, SRRM1

## Stat1-alpha-dimer-CBP DNA-protein complex (human)
Genes: CREBBP, STAT1

## Succinyl-CoA synthetase, ADP-forming (human)
Genes: SUCLA2, SUCLG1

## Succinyl-CoA synthetase, GDP-forming (human)
Genes: SUCLG2, SUCLG1

## Sulphiredoxin-peroxiredoxin complex (human)
Genes: SRXN1, PRDX1

## Survivin homodimer complex (human)
Genes: BIRC5

## TAJ-NgR1-LINGO-1 signaling complex (human)
Genes: RTN4R, TNFRSF19, LINGO1

## TALL1 homo-oligomer complex (human)
Genes: TNFSF13B

## TANK-TRAF2-TRAF3 complex (human)
Genes: TRAF3, TRAF2, TANK

## TBP-TAF complex (human)
Genes: TBP, TAF1C, TAF1A, TAF1B

## TBPIP/HOP2-MND1 complex (human)
Genes: PSMC3IP, MND1

## TCF4-CTNNB1 complex (human)
Genes: CTNNB1, TCF4

## TCF4-CTNNB1-CREBBP complex (human)
Genes: CREBBP, CTNNB1, TCF4

## TCF4-CTNNB1-EP300 complex (human)
Genes: CTNNB1, EP300, TCF4

## TCF4-CTNNB1-SUMO1-EP300-HADAC6 complex (human)
Genes: HDAC6, SUMO1, CTNNB1, EP300, TCF4

## TCL1(homotrimer) complex (human)
Genes: TCL1A

## TCL1(trimer)-AKT1 complex (human)
Genes: TCL1A, AKT1

## TCL1(trimer)-AKT2 complex (human)
Genes: TCL1A, AKT2

## TDT-TDIF2-core-histone complex (human)
Genes: MACROH2A1, DNTTIP2, DNTT, MACROH2A2

## TERF1 homodimer complex (human)
Genes: LOC646359

## TERF2-RAP1 complex (human)
Genes: XRCC5, XRCC6, TINF2, MRE11, TERF2, RAD50, TERF2IP

## TF-FVIIa-FXa-TFPI complex (human)
Genes: F7, F10, F3, TFPI

## TFIIA complex (human)
Genes: GTF2A1, GTF2A2

## TFIIA-TRF2 complex (human)
Genes: GTF2A1, GTF2A2, TERF2

## TFIIE complex (human)
Genes: GTF2E1, GTF2E2

## TFIIF complex (transcription factor IIF) (human)
Genes: GTF2F1, GTF2F2

